Organism: Homo sapiens
Source: miEAA, NPInter mature

microRNAs (15):
hsa-miR-125a-3p, hsa-miR-125b-5p, hsa-miR-151a-3p, hsa-miR-151b, hsa-miR-28-3p, hsa-miR-3139, hsa-miR-324-3p, hsa-miR-326, hsa-miR-330-3p, hsa-miR-4319, hsa-miR-532-3p, hsa-miR-542-3p, hsa-miR-670-5p, hsa-miR-708-3p, hsa-miR-760

microRNA set: NONHSAG014377
